Organism: Homo sapiens
Source: MSigDB C2, Enrichment Map gene sets

Genes (11):
- PIK3R1 (phosphoinositide-3-kinase regulatory subunit 1)
- FOS (Fos proto-oncogene, AP-1 transcription factor subunit)
- CASP3 (caspase 3)
- ITGB1 (integrin subunit beta 1)
- BIRC5 (baculoviral IAP repeat containing 5)
- CCT4 (chaperonin containing TCP1 subunit 4)
- JUND (JunD proto-oncogene, AP-1 transcription factor subunit)
- DPF2 (double PHD fingers 2)
- PIK3CA (phosphatidylinositol-4,5-bisphosphate 3-kinase catalytic subunit alpha)
- ZBTB7A (zinc finger and BTB domain containing 7A)
- MTOR (mechanistic target of rapamycin kinase)

Pathway: BIOCARTA_BCELLSURVIVAL_PATHWAY
